# High-frequency sensorineural hearing impairment

Organism: Homo sapiens
Source: Human Phenotype Ontology gene annotations

A form of sensorineural hearing impairment that affects primarily the higher frequencies.

Genes with this phenotype in their diseases (6):
- FKBP14 (FKBP prolyl isomerase 14): Ehlers-Danlos syndrome, kyphoscoliotic type, 2 (OMIM:614557, 5/6)
- ZMPSTE24 (zinc metallopeptidase STE24): Hutchinson-Gilford progeria syndrome (ORPHA:740, occasional)
- ASAH1 (N-acylsphingosine amidohydrolase 1): Spinal muscular atrophy-progressive myoclonic epilepsy syndrome (ORPHA:2590, occasional)
- CEP250 (centrosomal protein 250): cone-rod dystrophy and hearing loss 2 (OMIM:618358, 2/2)
- FGF3 (fibroblast growth factor 3): Otodental syndrome (ORPHA:2791, frequent)
- LMNA (lamin A/C): Hutchinson-Gilford progeria syndrome (ORPHA:740, occasional)

Identifier: HP:0001757
Synonyms: High frequency sensorineural hearing impairment; High-tone sensorineural deafness; High-tone sensorineural hearing impairment
Parent terms: is a Sensorineural hearing impairment
